# PMC3736724 F1

Organism: Homo sapiens
Source: Enrichr library PFOCR Pathways 2023
Set type: genes read from a pathway figure of a published paper
Resource: https://pfocr.wikipathways.org/

Genes (12):
CSK, SOS1, PIGF, CRK, FLT1, VEGFB, ITGAV, RAF1, NRP1, NOS3, FGF2, KDR

Study: PMC3736724
